Organism: Caenorhabditis elegans
Source: WormEnrichr library GO Biological Process GeneRIF Predicted zscore
Set type: genes predicted for the term from their co-expression with genes already linked to it

Genes (200):
egg-2, fem-3, perm-1, F58G1.2, T19B4.5, sumv-1, vps-37, chs-1, ced-2, W05F2.3, nyn-2, T26A8.4, picc-1, ooc-3, T24D1.2, slfl-5, R04D3.3, pie-1, T09B4.2, abi-1, suds-3, cpb-3, haps-1, nfx-1, C32D5.11,
samp-1, F43D2.2, chin-1, C50B6.3, F53C11.5, prom-1, elli-1, F48A11.4, sam-4, Y87G2A.13, ctns-1, rde-4, F36D4.5, C16C8.12, ced-3, pos-1, num-1, gfat-1, hpo-40, meg-2, zip-4, spn-4, F31F6.1, ubxn-6, cdc-42,
C01F1.6, cul-2, daz-1, Y43E12A.3, meg-1, osta-3, C25A11.10, gtf-2H3, Y73B3A.1, lat-1, dgtr-1, chl-1, mex-5, try-14, ima-2, pigt-1, C33A11.2, Y49G5B.1, F45F2.10, F27D4.7, D2096.12, perm-2, kin-4, acly-2, cey-2,
Y65B4BL.4, gras-1, sqv-7, cyld-1, gldi-5, T01C3.3, lip-1, R02F2.4, mex-1, C39D10.7, sel-5, oma-2, puf-5, Y50D4C.6, ran-5, puf-3, cey-4, acs-4, marc-3, car-1, ppm-1.A, daf-18, parp-1, gld-1, bath-40,
T23B12.6, F31F6.2, cye-1, K09E3.7, sgo-1, dagl-2, cyp-31A2, wdr-5.3, gln-6, rpn-3, npp-7, gfat-2, pod-1, spe-39, sqv-5, gld-3, egg-3, mrp-4, W06B4.1, cpg-2, lem-3, memi-2, F53F8.5, plin-1, xpa-1,
cgh-1, ptr-2, algn-1, gyg-2, lin-54, puf-7, rskn-1, set-14, fsn-1, C09H10.5, ubc-20, xnd-1, cpar-1, pqn-59, oops-1, rfip-2, F33G12.3, puf-6, nos-1, mei-2, arl-8, cbd-1, pho-5, F55A11.7, lotr-1,
fem-2, algn-6, wip-1, F55A12.5, ptc-1, C27C12.3, rme-2, cpg-1, pup-2, zif-1, fbxa-170, cpn-1, sqv-2, rnp-8, sqv-1, rcor-1, C27D9.1, gla-3, inx-22, lin-45, F54D11.3, memi-1, plk-3, Y75B12B.1, hrde-1,
gln-5, pptr-2, T24D1.3, W02D9.2, kca-1, zyg-11, hxk-1, apx-1, Y48G1C.12, C50E3.11, memi-3, wee-1.3, rlbp-1, T09F3.2, ccz-1, rga-1, F19B10.5, acs-13, C50E3.5, mesp-1, egg-1, F08F1.4, puf-11, Y39G10AR.9, nemp-1

Gene set: regulation of phagocytosis, engulfment (GO:0060099)
